GO term: RNA nuclease activity
Species: Aspergillus nidulans FGSC A4
Database: Gene Ontology annotations
Description: Catalysis of the cleavage of phosphodiester bonds in chains of RNA.
Identifier: GO:0004540
Synonyms: ribonuclease activity
Parent terms: is a nuclease activity; is a catalytic activity, acting on RNA
Child terms with annotated genes: RNA endonuclease activity (62); RNA exonuclease activity (15); tRNA-specific ribonuclease activity (9); double-stranded RNA-specific ribonuclease activity (5)
Aspect: molecular function
Evidence codes: IEA electronic annotation

Genes annotated directly: enables, IEA (8):
- ANIA_01723 (extracellular guanyl-specific ribonuclease RntA)
- ANIA_02185 (ribonuclease)
- ANIA_03657 (exosome catalytic subunit DIS3)
- ANIA_09151 (exoribonuclease II)
- ANIA_09207 (putative extracellular guanyl-specific ribonuclease)
- ANIA_11160 (NYN domain-containing protein)
- ireA (bifunctional endoribonuclease/protein kinase IRE1)
- ssdA (mRNA-binding translational repressor SSD1)

Further genes annotated to more specific terms (67):
- ANIA_00190 (tRNA splicing endonuclease subunit SEN34)
- ANIA_00242 (putative transcription factor (Snd1/p100))
- ANIA_00368 (uncharacterized protein)
- ANIA_00951 (tRNase Z)
- ANIA_00967 (T2 family ribonuclease)
- ANIA_00968 (uncharacterized protein)
- ANIA_00997 (mitochondrial 54S ribosomal protein mL44)
- ANIA_01474 (rRNA-processing endoribonuclease)
- ANIA_01508 (HVSL domain-containing protein)
- ANIA_01519 (protein rsdA)
- ANIA_02252 (uncharacterized protein)
- ANIA_02437 (Rpp14/Pop5 family protein)
- ANIA_02457 (RNA lariat debranching enzyme)
- ANIA_02616 (uncharacterized protein)
- ANIA_02635 (uncharacterized protein)
- ANIA_02661 (uncharacterized protein)
- ANIA_02670 (uncharacterized protein)
- ANIA_02711 (uncharacterized protein)
- ANIA_02713 (uncharacterized protein)
- ANIA_02724 (uncharacterized protein)
- ANIA_03367 (translin family protein)
- ANIA_03471 (uncharacterized protein)
- ANIA_03652 (ribonuclease P protein subunit p40)
- ANIA_03980 (ribonuclease H family protein)
- ANIA_04289 (uncharacterized protein)
- ANIA_04631 (ribonuclease P subunit p20 family protein)
- ANIA_05001 (uncharacterized protein)
- ANIA_05040 (uncharacterized protein)
- ANIA_05114 (ribonuclease H2 catalytic subunit RNH201)
- ANIA_05188 (RNA-DNA hybrid ribonuclease)
- ANIA_05227 (GAG-pre-integrase domain-containing protein)
- ANIA_05253 (uncharacterized protein)
- ANIA_05408 (uncharacterized protein)
- ANIA_05471 (uncharacterized protein)
- ANIA_06088 (uncharacterized protein)
- ANIA_06251 (polyphosphatase DDP1)
- ANIA_06822 (rRNA-processing protein LAS1)
- ANIA_06966 (uncharacterized protein)
- ANIA_07094 (ribonuclease H family protein)
- ANIA_07298 (endonuclease/exonuclease/phosphatase family protein)
- ANIA_07628 (CCR4-NOT core DEDD family RNase subunit POP2)
- ANIA_07736 (putative C2H2 finger and ankyrin domain protein)
- ANIA_07977 (uncharacterized protein)
- ANIA_08055 (putative RNA binding protein (Arp))
- ANIA_08253 (rRNA-binding endoribonuclease)
- ANIA_08255 (uncharacterized protein)
- ANIA_08648 (uncharacterized protein)
- ANIA_08794 (mitochondrial 54S ribosomal protein mL57)
- ANIA_10256 (uncharacterized protein)
- ANIA_10348 (oligoribonuclease)
- ANIA_10625 (ribonuclease H family protein)
- ANIA_10632 (uncharacterized protein)
- ANIA_10649 (uncharacterized protein)
- ANIA_10784 (pentatricopeptide repeat protein)
- ANIA_10846 (uncharacterized protein)
- ANIA_10865 (rRNA-processing FCF1 family protein)
- ANIA_11052 (chromatin-binding exonuclease XRN1)
- ANIA_11224 (ribonuclease III)
- ANIA_11332 (uncharacterized protein)
- ccr4
- dcl2
- lcl3
- pan2
- rai1
- rat1 (ssRNA exonuclease RAT1)
- rny1
- ysh1 (cleavage polyadenylation factor subunit YSH1)
